# protein localization to synapse

Organism: Homo sapiens
Source: Harmonizome dataset GO Biological Process Annotations 2025
Set type: biological process
Association: gene-biological process associations from curated gene annotations
Measurement: association by literature curation

Any process in which a protein is transported to, and/or maintained at the synapse, the junction between a nerve fiber of one neuron and another neuron or muscle fiber or glial cell. (Gene Ontology, GO_0035418)

Genes (18):
- BSN (bassoon presynaptic cytomatrix protein)
- DLG1 (discs large MAGUK scaffold protein 1)
- LLGL1 (LLGL scribble cell polarity complex component 1)
- MPP2 (MAGUK p55 scaffold protein 2)
- MPP3 (MAGUK p55 scaffold protein 3)
- MPP4 (MAGUK p55 scaffold protein 4)
- NLGN1 (neuroligin 1)
- NLGN2 (neuroligin 2)
- NPHS1 (NPHS1 adhesion molecule, nephrin)
- NRXN1 (neurexin 1)
- NRXN2 (neurexin 2)
- PCLO (piccolo presynaptic cytomatrix protein)
- RELN (reelin)
- SHANK1 (SH3 and multiple ankyrin repeat domains 1)
- STAU1 (staufen double-stranded RNA binding protein 1)
- STAU2 (staufen double-stranded RNA binding protein 2)
- ZDHHC12 (zDHHC palmitoyltransferase 12)
- ZDHHC15 (zDHHC palmitoyltransferase 15)

Link: http://amigo.geneontology.org/amigo/term/GO:0035418
